Organism: Mus musculus
Source: Mouse Genome Informatics, Mammalian Phenotype annotations of single-gene genotypes

Genes whose perturbation gives this phenotype (13):
- Apc (APC, WNT signaling pathway regulator): Apc<tm3Mmt>/Apc<tm3Mmt> PMID:12645927
- Col2a1 (collagen, type II, alpha 1): Col2a1<tm1.1Ksec>/Col2a1<tm1.1Ksec> PMID:20730911; Col2a1<tm1.1Ksec>/Col2a1<+> PMID:20730911
- Cripto (cripto, EGF-CFC family member): Cripto<tm1Mms>/Cripto<tm2Mms> PMID:16291788; Cripto<tm2Mms>/Cripto<tm2.1Mms> PMID:16291788
- Dpy30 (dpy-30, histone methyltransferase complex regulatory subunit): Dpy30<tm1a(KOMP)Wtsi>/Dpy30<tm1a(KOMP)Wtsi> PMID:25805847
- Drap1 (DR1 associated protein 1): Drap1<tm1Mms>/Drap1<tm1Mms> PMID:12471260
- Foxh1 (forkhead box H1): Foxh1<tm1Jlw>/Foxh1<tm1Jlw> PMID:11358869
- Hira (histone cell cycle regulator): Hira<tm1Pjs>/Hira<tm1Pjs> PMID:11884616
- Ift172 (intraflagellar transport 172): Ift172<tm1Lmgd>/Ift172<tm1Lmgd> PMID:18930042
- Metrn (meteorin, glial cell differentiation regulator): Metrn<tm1.1Kong>/Metrn<tm1.1Kong> PMID:24558432
- Nodal (nodal growth differentiation factor): Nodal<tm1.1Dbc>/Nodal<tm1.1Dbc> PMID:16950123; Nodal<tm2Rob>/Nodal<tm2Rob> PMID:27466203
- Nsd1 (nuclear receptor-binding SET-domain protein 1): Nsd1<tm1.1Pcn>/Nsd1<tm1.1Pcn> PMID:12805229
- Otx2 (orthodenticle homeobox 2): Otx2<tm1Sia>/Otx2<tm1Sia> PMID:9895322
- Sall4 (spalt like transcription factor 4): Sall4<Gt(W097E01)Flo>/Sall4<Gt(W097E01)Flo> PMID:18781635

Phenotype: abnormal mesendoderm development
failure or abnormality in the formation of the embryonic cell layer that gives rise to both the endoderm and mesoderm
Identifier: MP:0009266
Synonyms: abnormal endomesoderm development
Parent terms: is a abnormal mesoderm development; is a abnormal endoderm development
